# Genetic recurrent myoglobinuria

Organism: Homo sapiens
Source: Orphanet rare diseases and associated genes

Genetic recurrent myoglobinuria is an inborn error of metabolism characterized by abnormal urinary excretion of myoglobin due to acute destruction of skeletal muscle fibers.

Associated genes (4):
- LPIN1 (lipin 1): disease-causing germline mutation(s)
- MT-CO1 (mitochondrially encoded cytochrome c oxidase I): disease-causing germline mutation(s)
- MT-CO3 (mitochondrially encoded cytochrome c oxidase III): disease-causing germline mutation(s)
- OBSCN (obscurin, cytoskeletal calmodulin and titin-interacting RhoGEF): disease-causing germline mutation(s), PMID:34957489

Identifier: ORPHA:99845
Parent terms: is a Other metabolic disease; is a Disorder of phospholipids, sphingolipids and fatty acids biosynthesis with skeletal muscle predominant involvement; is a Muscular lipidosis
